Organism: Homo sapiens
Source: Enrichr library Jensen TISSUES
Set type: genes or proteins expressed in a tissue or cell type
Resource: http://tissues.jensenlab.org/

Genes (26):
- OTOG (otogelin)
- ELN (elastin)
- CDH23 (cadherin related 23)
- KANTR (KANTR integral membrane protein)
- I6L893
- PHTF1 (putative homeodomain transcription factor 1)
- HMX3 (H6 family homeobox 3)
- SFTPC (surfactant protein C)
- PTPRQ (protein tyrosine phosphatase receptor type Q)
- POC1B (POC1 centriolar protein B)
- PCDH15 (protocadherin related 15)
- G6PC1 (glucose-6-phosphatase catalytic subunit 1)
- OSCAR (osteoclast associated Ig-like receptor)
- OTX1 (orthodenticle homeobox 1)
- OTOP2 (otopetrin 2)
- RTEL1-TNFRSF6B (RTEL1-TNFRSF6B readthrough (NMD candidate))
- ASAH1 (N-acylsphingosine amidohydrolase 1)
- OTOP3 (otopetrin 3)
- AAAS (aladin WD repeat nucleoporin)
- PKHD1 (PKHD1 ciliary IPT domain containing fibrocystin/polyductin)
- RTEL1 (regulator of telomere elongation helicase 1)
- TECTA (tectorin alpha)
- OTOP1 (otopetrin 1)
- SLC25A16 (solute carrier family 25 member 16)
- OTOL1 (otolin 1)
- OC90 (otoconin 90)

Set: Saccule
